hsa-miR-433-5p
Homo sapiens, DIANA-TarBase v9

Targets supported by HITS-CLIP (414):
RAB3GAP2, IFT80, ENSG00000272772, CXXC1, ACVR1C, TBC1D22B, SRGAP3, UBQLN1, HIPK2, PCDH11X, ARHGAP31, ZNF236, DDX3Y, GBF1, PRRT1, CCT5, CTSB, RLIM, RPRD2, SRF, PAK3, SLC6A1, APC, HTD2, FRAS1,
GLB1, ASRGL1, LRRC8B, SFXN1, IFNGR1, ATP2B3, CEP89, BTBD7, GMPS, CDS2, FKBP5, KIF3A, TXNDC5, NLGN2, MCTS1, UQCRQ, PHC3, PITHD1, FRYL, ANKIB1, CORO1C, RNF146, SUSD6, MPP3, CACNA1B,
RIMKLA, IARS2, QKI, NDUFA6, MID1, CMTM8, ENSG00000290315, WDR7, PPM1H, TXNDC12, ATAD2, PPP3CA, CPNE3, DPP6, NUP98, ISCA1, SPTBN1, RAPGEF2, PRDX1, ADNP2, PLD5, UNC13A, BCL11A, YTHDF3, PRKAG2,
SLK, MT-CO1, TTBK2, MT-ND5, ZXDB, CAMSAP1, ATP2B2, SET, TLCD4, PDLIM1, TFRC, PHB1, MGAT5, KBTBD2, ART3, FXR2, ITPR1, PSEN1, ZBTB44, FAM8A1, HOOK1, FGFR3, RESF1, GAN, RANBP9,
CTTNBP2, FCHO2, TNKS, SHKBP1, HSD17B11, ARMC8, CNTNAP1, SGMS1, NOXA1, MAP2, CKAP5, MID1IP1, OPRD1, TEAD1, HNRNPA2B1, THBS2, ZNF655, PPWD1, CFAP221, FAM117B, NPC1, HIPK1, BLOC1S5-TXNDC5, UBR4, DVL3,
CSNK1A1, CPTP, GRPEL2, AMER2, PTPRO, TRHDE, EIF2B3, ARPP21, SH2D3C, CNIH4, ATP9B, DST, ZNF562, PDS5B, PTGES3L-AARSD1, SMG1, HSPA12A, SLC39A9, DYRK1A, STRN4, ELAVL2, MAN2A1, MRTFA, CEP104, DEDD2,
TNR, SH3PXD2A, NEDD4L, SLC1A4, NCLN, TSPAN13, PRUNE2, AFG3L2, RBM23, ACTN4, DNAJC6, LRP1B, RCHY1, EP300, ROBO2, TGM2, INTS1, UBE2D1, KCTD16, PCDHB9, ATP6V1C1, NTRK2, SORL1, OTUD7B, MYO10,
DYNC1LI2, MAGI2, CBLB, ZC3H3, IKZF1, ATP5MJ, TAB3, TKT, MRTFB, CELSR2, MAEA, TIA1, PPM1L, FAT1, WDR37, MAP1S, CREBBP, PCDHGA6, RNF103, FKBP9, OPCML, STYK1, COPG1, GGNBP2, SLC16A7,
SUGT1, BCLAF1, RASAL2, RAB11FIP4, NELFCD, ROCK2, HCN1, TAF6, SCAI, HCFC1, CAMK2A, NCBP1, STARD8, ZMYND11, RNF138, QRICH1, NUP88, PICALM, SKP1, LPIN1, NLGN3, GABARAPL2, RPRM, SF3B2, EFTUD2,
ZDHHC7, TMEM184C, ARL2-SNX15, CASK, KIF21A, TIMP2, NIPA1, DOCK3, KLHL2, CACNA1A, LRP1, CLSTN3, ST8SIA5, YTHDF2, UBE4A, MYO18A, PSD3, PRICKLE1, HADHA, UBE2O, ABCA8, ANKRD17, UBR3, NAXE, NSL1,
LAMB1, PRKCE, DCLK1, WNK3, FNDC3B, H4C5, AFDN, NEO1, CEP126, ARID4B, WNT3, MIEF1, CWF19L1, MAP1A, EHBP1, GAD2, AARS1, MTCL1, PREPL, DOCK5, PLXNA2, DNER, FMC1-LUC7L2, PPTC7, PCDH7,
RPP14, TSPAN7, HIPK3, NKAIN2, HNRNPK, ATP1A1, MAP2K2, NRN1, SRPX, GOLGB1, DNA2, RAB30, SNX24, WFS1, PPM1E, ESRRG, GNL1, SCG2, ENSG00000283782, OSBPL8, SLC25A3, KCND3, CAMSAP2, ATRNL1, ARAP2,
GSPT1, SEZ6L2, BTRC, DYNC1H1, NAB1, MED12L, NINL, RGL2, INPP4A, DNM1, SHC1, SLC9A6, UCKL1, ALK, ENSG00000289720, MAST3, NNT, AGO3, TMOD2, MICOS10-NBL1, KCNA3, ADAM22, AIMP2, VPS18, PLEC,
SCYL1, ATP6V0B, SARS1, PLBD2, UBE2E2, PSME4, SLC17A7, LIN7C, FAXC, DDX49, EPHA8, SPTAN1, ODR4, SCN8A, ERAP1, DMD, ENSG00000285839, MESD, ZNF12, ZFAND2B, VANGL2, LSM14B, SLC35B4, USP19, EEF1A2,
CPEB2, NOM1, PURA, LUC7L2, PLEKHA5, UBXN7, VAMP4, AVL9, AIP, NECTIN2, SMIM13, ADGRB3, ABCC5, FUT9, SCN3B, TNPO1, NF1, AARSD1, PCDHGB1, FAHD2A, SRSF11, RBP7, HDLBP, SNX15, BRINP3,
BCL2, KCNK1, HYOU1, NDUFA8, ENSG00000100101, PTEN, C4B, USP46, MOSPD1, PABPC1L2A, CBX5, CLTC, MAN1A1, JAG1, PIK3R1, CAPRIN1, YAP1, LAPTM4B, RAD50, TCF4, RGS8, MAPK6, TYW1B, HHEX, ADAM9,
DDAH1, VPS13D, ETF1, EHBP1L1, MTSS1, RECK, NBL1, UBE2I, PCSK1, APOBEC3C, PPP4C, NOMO3, PSAT1, COBL
